regulation of dopamine receptor signaling pathway
Gallus gallus, Gene Ontology annotations

Any process that modulates the frequency, rate or extent of a dopamine receptor signaling pathway activity. A dopamine receptor signaling pathway is the series of molecular signals generated as a consequence of a dopamine receptor binding to one of its physiological ligands.

Identifier: GO:0060159
Synonyms: regulation of dopamine receptor signalling pathway
Parent terms: is a regulation of G protein-coupled receptor signaling pathway
Regulates: regulates G protein-coupled dopamine receptor signaling pathway
Child terms with annotated genes: negative regulation of dopamine receptor signaling pathway (3); positive regulation of dopamine receptor signaling pathway (4); regulation of adenylate cyclase-inhibiting dopamine receptor signaling pathway (1)
Aspect: biological process
Evidence codes: IBA biological aspect of ancestor; IEA electronic annotation; ISS sequence or structural similarity

Genes annotated directly (2):
- DTNBP1 (dystrobrevin binding protein 1): involved in, ISS
- LRRK2 (leucine rich repeat kinase 2): involved in, IBA; IEA

Further genes annotated to more specific terms (6):
PRKCB, CAV2, PALM, PRMT5, VPS35, PRKCA
